Organism: Homo sapiens
Source: Enrichr library Rare Diseases GeneRIF ARCHS4 Predictions
Set type: genes associated with a disease
Resource: https://www.ncbi.nlm.nih.gov/gene/about-generif

Genes (200):
ABL1, ACTN1, ACTN4, ADAM33, ADAMTS2, ADGRA2, AFAP1, ALDH1L2, ANGPTL2, ANKRD52, ARHGEF17, ATP2B4, B3GNT9, BCAR1, BGN, BMP1, C1R, CALD1, CALR, CALU, CAVIN1, CCDC80, CCN1, CCN2, CD151,
CD248, CD81, CDC42BPB, CDC42EP1, CDH11, CEMIP, CHPF, CHPF2, CKAP4, CLIC4, CLMP, CNOT12, COL12A1, COL16A1, COL1A1, COL1A2, COL3A1, COL4A2, COL5A1, COL5A2, COL6A1, COL6A2, COL6A3, COPZ2, CREB3L1,
CRIM1, CRTAP, CSPG4, CTHRC1, CYB5R3, CYTH3, DAPK3, DDR2, DKK3, EFEMP2, EHD2, ELN, EMILIN1, EVC, EXT1, EXT2, FBLN1, FBLN2, FBLN5, FBN1, FKBP10, FKBP9, FLNA, FN1, FRMD6,
FSTL1, GALNT2, GALNT5, GANAB, GAS6, GPC1, GPX8, GREM1, HDLBP, HEG1, HTRA1, IGFBP4, IGFBP6, IGFBP7, ISLR, ITGA11, ITGB1, ITGB5, ITGBL1, KANK2, KDELR2, KIRREL1, LAMA4, LAMB1, LAMB2,
LAMC1, LASP1, LAYN, LGALS1, LMNA, LOX, LOXL1, LOXL2, LPAR1, LRP1, LTBP1, LTBP2, LZTS2, MARVELD1, MFGE8, MMP14, MMP2, MRC2, MRGPRF, MXRA5, MXRA8, MYL9, MYO1C, MYOF, NAGLU,
NDST1, NFATC4, NFE2L1, NIBAN2, NID1, NID2, NOMO1, NOMO2, NT5E, NUCB1, OSMR, P3H1, P3H3, P4HB, PAMR1, PARVA, PCDHGB5, PCOLCE, PDGFRB, PDLIM7, PLOD1, PLOD3, PODN, POFUT2, PRRX1,
PRRX2, PTK7, PXDC1, PXDN, QSOX1, RAB11FIP5, RCN3, RECK, RHBDF1, RRAS, RRBP1, SCARF2, SDF4, SEC61A1, SELENON, SERPINH1, SH3BP4, SH3PXD2A, SHC1, SLC12A4, SLC39A13, SLC39A7, SLIT3, SNX33, SORBS3,
SPARC, SRPX, SSC5D, STC2, SURF4, SYDE1, TAGLN, TGFB1I1, TGFBI, THBS2, THY1, TIMP2, TMEM119, TMEM214, TPM2, TPM4, TRAM2, TSPAN4, TUBB6, TWIST2, VASN, VEGFC, WNT5B, ZC3H7B, ZNF469

Gene list: Brittle bone syndrome lethal type
